Set: Jacobsen syndrome
Species: Homo sapiens
Database: Enrichr library Rare Diseases AutoRIF Gene Lists
Set type: genes associated with a disease
Resource: https://amp.pharm.mssm.edu/geneshot/

Genes (221):
ABCC11, ABCC8, ABCG4, ABCG5, ABCG8, ACE, ADAMTS15, ADO, AKT1, ALB, ANKRD26, APP, ARC, ARHGAP32, ARNT, ARSD, ARSH, ARSL, ASXL1, ATM, ATP1B1, BARX2, BAX, BCR, BIRC7,
BPI, BRAF, BSX, C3, CA2, CA3, CAPS, CASK, CBL, CBS, CCK, CCL2, CD19, CD34, CD38, CD4, CDA, CDC42, CDH1, CDK7, CDK9, CDKN2B, CDON, CEL, CGA,
CHAT, CHGA, CIT, COMT, CRP, CTBP2, CUL5, CYCS, CYFIP1, DCUN1D5, DNMT3A, DSCAM, DSCAML1, DUSP1, EFS, EGLN1, EN1, EPO, ERG, ETS1, FGFR1, FGFR2, FGFR3, FLI1, FLNA,
FMR1, GABARAP, GATA1, GATA4, GJB2, GLI3, GP6, GP9, GPI, GRP, GYG2, HEPACAM, HIC1, HIF1A, HP, ICAM1, IGFBP3, INS, ITCH, ITGA2, ITGA2B, ITGA5, ITGB3, JAK3, JAM3,
JUP, KCNE2, KCNH2, KCNH6, KCNJ1, KCNJ11, KCNQ1, KIRREL3, KY, LMNA, LRP4, LRP5, LRP6, MAL, MAP1B, MARCO, MECP2, MED15, MEF2C, MEN1, MFRP, MMP13, MOS, MSX2, MYC,
MYCN, MYH10, MYH9, MYO16, NAT10, NBN, NCAPD3, NFRKB, NIPA1, NIPA2, NKX2-5, NODAL, NTM, OPCML, PAX2, PAX6, PDCD6, PDF, PDK1, PDPK1, PIK3CD, PIP, PIR, PNP, POLE,
POMC, POR, PPM1D, PRKN, PSD, PTEN, PTER, PTPRE, PTS, PYY, RHO, RUNX1, RUNX2, SARAF, SARS1, SCAI, SCD, SCGB1A1, SDHD, SEM1, SETD1A, SETD1B, SETD2, SF3B1, SH2B1,
SHANK3, SHMT2, SLC19A3, SLC2A1, SLC35A3, SLN, SMCHD1, SMCP, SNRPB2, SNRPF, SNRPN, SNX19, SOCS3, SOST, SOX10, SREBF1, SRMS, SRY, SSB, STS, STX2, TBX5, TBX6, TECTA, TEK,
TET2, TF, TFPI, TGFB1, THY1, THYN1, TLE5, TNF, TOP2A, TRIM68, TUBB1, TWIST1, UBC, UBE2D1, UFC1, VHL, WNT1, WNT10A, ZEB2, ZFY, ZIC1
